# supravalvular aortic stenosis

Organism: Rattus norvegicus
Source: Rat Genome Database disease ontology annotations
Evidence codes: IEP expression pattern; ISO sequence orthology; ISS sequence or structural similarity

An aortic valve stenosis that is characterized by a narrowing of the section of the aorta just above the valve that connects the aorta to the heart.

Genes annotated directly (5):
- Casq2 (calsequestrin 2): onset, IEP PMID:1531837
- Eln (elastin): ISO from OMIM; ISO from ClinVar PMID:10190324; ISO from CTD PMID:20007321; 2 more
- Lrp2 (LDL receptor related protein 2): ISO from ClinVar PMID:25741868
- Ptpn11 (protein tyrosine phosphatase, non-receptor type 11): ISO from ClinVar PMID:11704759
- Shoc2 (SHOC2 leucine-rich repeat scaffold protein): ISO from ClinVar PMID:22670144

Further genes annotated to more specific terms (18):
Baz1b, Bud23, Clip2, Dlg4, Dnajc30, Eif4h, Fkbp6, Fzd3, Fzd9, Gtf2i, Gtf2ird1, Lat2, Limk1, Lox, Mlxipl, Ncf1, Rcc1l, Src

Identifier: DOID:1929
Synonyms: aortic supravalvular stenoses; supravalvar aortic stenosis; supra-valvular aortic stenosis; SVAS
Parent terms: is a aortic valve stenosis
Child terms with annotated genes: Williams-Beuren syndrome (19); Supravalvar Aortic Stenosis, Eisenberg Type (1)
